Organism: Saccharomyces cerevisiae S288C
Source: Alliance of Genome Resources disease annotations
Evidence codes: IEA electronic annotation

Associated genes (1):
- KEX2 (kexin KEX2): implicated via orthology, IEA based on Pcsk5 (Mmu)

Disease: VACTERL association
A syndrome that is characterized by the presence of at least three of the following: vertebral defects, anal atresia, cardiac defects, tracheo-esophageal fistula, renal anomalies, and limb abnormalities.
Identifier: DOID:14679
Synonyms: VACTEL association; VACTERL/VATER association; VACTERL Syndrome; VATER Association; Vertebral Anal Tracheoesophageal Esophageal Radial anomalies; vertebral defects, anal atresia, tracheoesophageal fistula with esophageal atresia, and radial dysplasia
Parent terms: is a imperforate anus; is a congenital heart disease; is a syndrome; is a Congenital Limb Deformities; is a Tracheoesophageal Fistula
